GO0016174 nad p h oxidase activity
Homo sapiens, miEAA, miRWalk GO mature

microRNAs (3):
- hsa-miR-148b-3p
- hsa-miR-26b-5p
- hsa-miR-373-3p
